# peptidyl-threonine dephosphorylation

Organism: Caenorhabditis elegans
Source: Gene Ontology annotations
Aspect: biological process
Evidence codes: IMP mutant phenotype

The removal of phosphoric residues from peptidyl-O-phospho-L-threonine to form peptidyl-threonine.

Genes annotated directly (1):
- fem-2 (Protein phosphatase fem-2): involved in, IMP PMID:23760267

Identifier: GO:0035970
Parent terms: is a protein dephosphorylation
